Organism: Homo sapiens
Source: miEAA, GO Annotations indirect mature

microRNAs (9):
- hsa-miR-4682
- hsa-miR-329-3p
- hsa-miR-362-3p
- hsa-miR-4303
- hsa-miR-8485
- hsa-miR-603
- hsa-miR-3941
- hsa-miR-3182
- hsa-miR-6869-5p

microRNA set: T-helper 2 cell activation (GO:0035712)
